Gene list: TGFBETA DOWN EPITHELIAL LARGE
Species: Homo sapiens
Database: SignatureDB (Staudt laboratory)

Genes (20):
ADRB2, BIRC3, BMP4, RGCC, CEBPD, CITED2, CYP1B1, HS3ST1, ID1, ID2, ID3, IL1B, LDLR, MYC, PTGER4, RRS1, SERTAD2, SPRY2, TXNIP, UGCG
